STILONIUM
Homo sapiens, Probes & Drugs

Targets (13):
- CHRNA3 (cholinergic receptor nicotinic alpha 3 subunit): biochemical pActivity 6.36
- CHRNB2 (cholinergic receptor nicotinic beta 2 subunit): biochemical pActivity 8.24
- CTDSP1 (CTD small phosphatase 1): biochemical pActivity 4.69
- CHRNA10 (cholinergic receptor nicotinic alpha 10 subunit): biochemical pActivity 8.0; cellular pActivity 8.09
- CHRNA9 (cholinergic receptor nicotinic alpha 9 subunit): biochemical pActivity 8.0; cellular pActivity 8.09
- CHRNA4 (cholinergic receptor nicotinic alpha 4 subunit): biochemical pActivity 8.24
- APOBEC3A (apolipoprotein B mRNA editing enzyme catalytic subunit 3A): biochemical pActivity 5.63
- FTL (ferritin light chain): biochemical pActivity 4.55
- APOBEC3G (apolipoprotein B mRNA editing enzyme catalytic subunit 3G): biochemical pActivity 5.59
- TGR: biochemical pActivity 4.3
- CHRNB4 (cholinergic receptor nicotinic beta 4 subunit): biochemical pActivity 6.36
- CHRNA7 (cholinergic receptor nicotinic alpha 7 subunit): biochemical pActivity 6.98; cellular pActivity 6.98
- MAPT (microtubule associated protein tau): biochemical pActivity 4.7
